GO term: double-strand break repair via nonhomologous end joining
Species: Gallus gallus
Database: Gene Ontology annotations
Description: The repair of a double-strand break in DNA in which the two broken ends are rejoined with little or no sequence complementarity. Information at the DNA ends may be lost due to the modification of broken DNA ends. This term covers instances of separate pathways, called classical (or canonical) and alternative nonhomologous end joining (C-NHEJ and A-NHEJ). These in turn may further branch into sub-pathways, but evidence is still unclear.
Identifier: GO:0006303
Synonyms: NHEJ
Parent terms: is a double-strand break repair
Child terms with annotated genes: double-strand break repair via classical nonhomologous end joining (6); double-strand break repair via alternative nonhomologous end joining (7)
Aspect: biological process
Evidence codes: IBA biological aspect of ancestor; IEA electronic annotation; ISS sequence or structural similarity

Genes annotated directly (4):
- MRE11 (MRE11 homolog, double strand break repair nuclease): involved in, IBA; IEA; ISS
- PAXX (PAXX non-homologous end joining factor): involved in, IEA; IBA
- XRCC5 (X-ray repair cross complementing 5): involved in, IEA; IBA
- XRCC6 (X-ray repair cross complementing 6): involved in, IEA; ISS; IBA

Genes annotated directly: involved in, IEA (11):
RNF168, KDM2A, PSMD14, APLF, RNF8, PRKDC, PRPF19, SMARCAL1, ERCC4, ASTE1, TP53BP1

Genes annotated directly: involved in, IBA (5):
- DCLRE1A (DNA cross-link repair 1A)
- DCLRE1B (DNA cross-link repair 1B)
- DCLRE1C (DNA cross-link repair 1C)
- DNTT (DNA nucleotidylexotransferase)
- POLB (DNA polymerase beta)

Genes annotated directly: involved in, IBA; IEA (4):
- LIG4 (DNA ligase 4)
- NHEJ1 (non-homologous end joining factor 1)
- POLL (DNA polymerase lambda)
- XRCC4 (X-ray repair cross complementing 4)

Further genes annotated to more specific terms (9):
- HELQ (helicase, POLQ-like)
- ERCC6 (ERCC excision repair 6, chromatin remodeling factor)
- NBN (nibrin)
- LIG3 (DNA ligase 3)
- POLQ (DNA polymerase theta)
- UVRAG (UV radiation resistance associated)
- PLK1 (polo like kinase 1)
- TOPBP1 (topoisomerase (DNA) II binding protein 1)
- HMCES (5-hydroxymethylcytosine binding, ES cell specific)
